negative regulation of hyaluronan biosynthetic process
Macaca mulatta, Gene Ontology annotations

Any process that stops, prevents or reduces the frequency, rate or extent of hyaluronan biosynthetic process.

Identifier: GO:1900126
Synonyms: down regulation of hyaluronan anabolism; down regulation of hyaluronan biosynthesis; down regulation of hyaluronan biosynthetic process; down regulation of hyaluronan formation; down regulation of hyaluronan synthesis; down-regulation of hyaluronan anabolism
Parent terms: is a negative regulation of macromolecule biosynthetic process; is a negative regulation of carbohydrate metabolic process; is a regulation of hyaluronan biosynthetic process
Regulates: negatively regulates hyaluronan biosynthetic process
Aspect: biological process
Evidence codes: IEA electronic annotation; ISS sequence or structural similarity

Genes annotated directly (3):
- TGFB1 (transforming growth factor beta 1): involved in, IEA; ISS
- CLTC (clathrin heavy chain): involved in, IEA
- AP2A1 (adaptor related protein complex 2 subunit alpha 1): involved in, IEA
